Organism: Homo sapiens
Source: Enrichr library BioPlanet 2019
Set type: genes taking part in a curated pathway
Resource: https://tripod.nih.gov/bioplanet/

Genes (968):
CDK8, DIS3, BRF2, NUP62, ZNF154, SRP72, PCF11, EIF3I, ZNF547, SNAPC3, ZNF615, EIF3G, GTF2H3, MED24, NR4A3, ZNF337, ZNF213, RPS8, YARS2, NUP188, RPL17, EEF1A1, H4C1, ZNF205, RXRB,
CD2BP2, SUPT5H, PSMF1, ZNF564, TGS1, POLR2H, EXOSC4, MAML2, GEMIN6, PSMD1, WDR77, HELZ2, H2BC1, H2AC20, SMG7, DCP1B, RPL34, RPL32, LSM10, NR1H2, EIF5, H2BC14, NELFCD, ZNF624, SRRM1,
ZNF25, ESRRA, ZNF484, ZNF445, HNRNPU, ZNF485, ZNF599, POLR1B, CBX3, RPN2, EIF3J, SF3B2, TFDP2, SEC11C, TAF9, ZNF616, ZNF211, ZNF557, NELFE, CASC3, ZNF417, CCN2, ZNF3, MAPK11, RPL35,
ZNF324, GTF3C2, BDP1, ZNF658, RPLP2, EXOSC7, PPARA, NR2C2AP, SKI, PSMB2, HNRNPH1, UBTF, GSPT2, ZNF222, HNRNPH2, ZNF619, RPS24, H2AC6, ZNF431, ZNF254, E2F4, YWHAZ, GTF2F2, RPS20, SNRPG,
SERPINE1, DDX6, SMAD2, ZNF266, IARS1, ZNF41, NUP160, SNUPN, MED30, SET, ZNF383, ZNF233, ZNF26, NCOR2, UPF3A, POLR3GL, GTF2A2, EIF4H, PSMD7, SMN1, RAE1, MED25, ZNF595, RPL3, ZNF621,
ZNF573, ZNF10, APOBEC1, SMG6, EDC3, ZNF253, EIF3K, H2BC5, GTF2F1, AAAS, ZNF135, HNF4A, SEC61A1, EXOSC9, PABPC1, SRSF1, CPSF1, H2BC11, PSMD13, PSMB10, CPSF7, FAU, NCOA6, UBA52, HNRNPUL1,
TAF4B, SRP68, VARS2, NUP85, PSME4, EDC4, HNRNPA2B1, GTF2H4, EIF2S2, AGO2, POLR1D, H2AC7, ZNF234, CTDP1, CNOT3, CNOT12, CCNT2, NR2E1, AGO4, TFDP1, DGCR8, CCNC, POLR3E, HNRNPF, NR0B2,
RXRG, RPL3L, MED14, ZNF230, ZNF479, HNRNPA0, ZNF354B, RPS28, ZFP28, TAF5, SSB, CSTF3, MAGOH, PSMB1, NUP133, HNRNPC, NOTCH4, ZNF354C, ZNF641, CDKN2B, MED15, SEC61B, ZNF12, NFIA, TBL1XR1,
CPSF3, LSM11, TEAD1, TNFSF13, EIF4E, ZNF708, PPM1A, RPS21, RBMX, SMAD3, ZNF256, RORC, CNOT6L, NFIC, THRA, NUP35, PSMA5, SPCS1, ZNF605, CNOT1, GEMIN5, AIMP1, SF3B6, SNRPE, TRIM33,
MED4, NARS1, TNRC6A, H2BC3, ZNF30, NELFB, DROSHA, SF3A2, RPS16, PSMC1, RPL19, CDK7, RARB, RRN3, TAF4, H2AX, POLR3D, H2BC15, HNRNPL, SRP9, PRPF8, XPO5, DHX9, ZNF124, WARS1,
ZSCAN25, SPCS3, ZNF582, NELFA, RPL9, H2BC21, NARS2, POLR3K, SNRNP200, ZNF544, ZNF625, ZNF257, HNRNPR, LARS1, CCNT1, AGO3, KHSRP, MED23, ZNF517, RBM5, GTF2B, ZNF285, ZNF212, ALYREF, SEC61A2,
PSMC6, ZNF225, PSME2, SMG9, ADARB1, ZFP36L1, ZNF250, TAF13, ZNF195, ZFP37, NEDD4L, MED26, POM121, ZNF429, CNOT2, ZNF528, ZNF155, RAN, ZNF543, ZNF100, ZNF223, PAPOLA, SNAPC5, ZNF442, ZNF439,
RPS19, RPL38, ZNF483, RPL36, ZNF264, CPSF2, PARP1, POLRMT, DCPS, NUP214, SRSF2, ZNF556, ZNF655, MED20, CNOT9, RPS26, ZNF23, WARS2, SEC11A, ZNF92, ZNF549, GTF3C1, RPL7, NUP54, ZNF440,
DDX23, ZNF350, MED31, ZNF394, CDK9, ZNF773, NR1H4, ZNF433, H2BC17, NUP205, PSMD3, NCOR1, H3C15, PSMB11, NR2C1, ZNF331, KAT2A, SMAD7, SMG8, LSM6, SARS2, NUP58, SNU13, SRSF11, POLR3F,
RPL27A, EIF4EBP1, RARG, SSR2, CNOT7, POLR2G, ZNF184, PSMD2, POLR3G, ZNF569, ZNF584, NUP88, POLR2K, TARS1, PSMA7, LSM1, ZNF268, UBE2D3, PRPF6, PPA1, ZKSCAN1, UBB, ANP32A, RPS27, SKIL,
EIF3C, NFIX, PRMT5, ZFP36, NR2C2, DARS1, AARS1, PGR, ZFP69, PSMD10, GTF2A1, PAN3, ZNF175, PSMD4, H2BC26, ZNF273, H2AB1, HSPA8, AIMP2, ZNF287, RPL5, EIF4A2, U2AF1, SRPRA, TAF11,
GTF3C5, RPS11, PATL1, AARS2, MED12, RBPJ, ZNF658B, ZNF418, ZIM2, NOTCH3, MED13, ZNF286A, ZNF343, SUGP1, RPS17, PPP2R2A, RPS15, SRSF6, ELOB, HSPA1A, GTF2H2, H2AC14, RPL12, EEF1G, MYC,
MED8, ZNF571, HNRNPA3, SNRPD1, DHX38, POLR3B, ZNF614, POLR2J, ZNF426, MARS2, SRSF5, TAF1C, CARS2, ZNF558, PSMA4, NR1D1, UPF2, ZNF596, NR4A2, FARSA, ZNF500, SEH1L, ZNF607, RNGTT, ZNF583,
ERCC3, TPR, RPL23, PARS2, ZNF454, RBL1, GEMIN4, RPN1, NUP37, ZNF354A, EXOSC8, SF3B4, ZNF19, AGO1, SMURF2, ZNF136, ERCC2, CARM1, ESR1, RPL26L1, NCOA2, ZNF226, ZNF551, EEF1B2, RPL13A,
NR2F6, RPS25, ZNF550, EIF4G1, PSMD11, ZNF555, LSM3, NRBP1, ZNF626, ZNF506, POLR2B, RPS4Y1, GTF2E2, ZNF43, SEC61G, H2BC4, TEAD2, ZNF568, NUDT21, VARS1, ZNF99, SRP14, ZNF514, ZNF169, EIF2S3,
NR1I2, NR4A1, EPRS1, SNRPA, ELL, POLR1C, RPL23A, ZNF473, THRB, NR0B1, RPS7, ZNF140, TEAD4, VDR, NR1H3, BRF1, TXNL4A, ZNF563, SNRPB, GTF3C4, ZNF570, ZKSCAN7, EHMT2, U2AF2, RPSA,
ZNF18, ZNF133, PSMB7, PSMD14, YARS1, PABPN1, MED27, RPS3A, SF3A1, SNRPA1, CNOT4, RPL8, ELOC, ZNF620, NUP153, RPL21, ZNF566, DDOST, HDAC1, RORB, PSMB3, PRPF4, ZNF267, H2AC18, ZNF600,
ZNF587, RPL18A, PAIP1, PPP2CA, E2F5, RPL39, RPS10, CDC40, ZNF546, EIF2S1, H2BC12L, TFB2M, CSTF1, ZNF398, ZNF227, ZNF443, MARS1, IARS2, ZNF248, NCOA1, ZNF415, SP1, PSMC4, XPO1, NUP210,
PHAX, MAPK3, ZNF215, PCBP1, ZNF224, MNAT1, TBX5, EARS2, ZNF585B, SSR3, ZNF45, POLR2E, EXOSC2, NUP155, ZNF554, TTF1, ZNF597, ZNF282, ZNF34, ZNF300, ZNF562, SNRNP70, TARS2, POLR2A, RPS2,
NCBP1, DCP1A, RNF111, RPL35A, EIF3E, PSMD5, RARS1, NR1I3, RPL18, NUP98, PRKCA, CNOT8, ZKSCAN5, PSMB8, PSMB5, RPL28, PTBP1, PRKCD, TGIF2, NR6A1, PSMA2, EXOSC1, ZNF510, GARS1, NXF1,
ZNF221, ZNF304, PSMD6, TAF1A, FARS2, ZNF200, SNRNP40, ZNF540, SMG1, EIF2B4, ZNF263, ZNF471, MED6, HNRNPM, RARA, SSR4, NCBP2, EIF4A3, CREBBP, ZNF320, MED1, RPS9, MAML3, SNAPC2, TAF6,
NUP50, CHD9, SUPT16H, EIF2B3, YBX1, POLR2F, PSMA8, ZNF274, DARS2, RPL24, HNRNPK, EIF4A1, NRBF2, MAPK14, PSMD9, RPL37, LSM4, ZNF302, PARN, ZNF480, ZNF561, RPS18, EIF3H, MAMLD1, NOTCH2,
GTF3A, RANBP2, H3C1, PAN2, TAF1, POLR3H, TGIF1, PPARD, RPS3, RPL15, DNAJC8, POLR3C, NPPA, UPF3B, EIF3B, ZNF610, RPS27A, ZFP69B, ZNF519, HNF4G, ZNF565, ZNF382, EXOSC3, MTERF1, SMARCD3,
ZNF160, ZNF585A, NCOA3, EEF2, EIF3A, UPF1, EIF4B, PSME1, ETF1, H2BC12, RNPS1, ZNF33A, POLR2C, RPL26, PSME3, ZNF611, TNRC6B, SMC1A, ZNF425, PPA2, SSR1, ZIM3, SMG5, PSMA1, ZKSCAN3,
ZNF613, A1CF, TEAD3, RPL7A, ZNF197, ZNF317, ZNF496, ZNF157, DDX20, HARS2, NUP42, XRN1, ZNF460, CSTF2, ZNF37A, SNRPD3, LZTS1, AR, UBE2D1, ZNF202, EIF3F, ZNF441, PSMC5, ZNF33B, PSMC3,
RPL22, TFAM, SPCS2, PSMA3, ZNF208, RPL31, EIF2B2, RPL13, ZNF101, ZNF416, FUS, SNAPC1, ZNF589, CLNS1A, ZNF468, HSPB1, ZNF214, SRSF3, SRSF4, USP9X, EFTUD2, LSM2, ZNF446, ZNF114, ZNF141,
ZNF14, KAT2B, ZNF567, RPL10A, RPL27, ZNF486, NUP43, POLR2L, ZNF436, RPL30, ZNF2, PPARG, RPL14, MED7, ZNF138, RPS29, SRSF9, ESRRB, SRPRB, PSMB9, ZNF189, TARBP2, ZNF334, CLP1, MED17,
GTF2E1, ZNF577, ZNF530, ELAVL1, EXOSC6, ZNF347, RPLP0, ZNF493, ZNF420, EIF2B5, ADAR, ZSCAN32, ZNF529, YAP1, RPS13, EIF1AX, PSMB4, TAF1B, LSM7, ZNF333, RARS2, RPS23, RXRA, ZKSCAN4, NR5A1,
H2AC4, ZNF492, ZNF649, SRSF7, NUP107, ZNF627, PPP2R1A, POLR3A, NR3C1, ZNF311, EXOSC5, EEF1D, GTF2H1, ZNF432, RUNX2, EIF2B1, NUP93, CNOT10, POLR2D, EIF5B, RBM8A, PHF5A, ZNF559, WWTR1, ZNF548,
TRIM28, ELOA, AKT1, MBD2, GEMIN7, RPL29, H2BC13, PSMA6, TRAM1, ZNF430, PSMC2, NR2E3, SLBP, ZIK1, H2AZ1, ESR2, CAVIN1, POU2F1, MED10, SNAPC4, ZNF552, EEF1E1, RNMT, RPLP1, LARS2,
RPS15A, NR3C2, ZFP2, ZNF143, RPL37A, HNRNPD, DCP2, FARSB, SNW1, SRP19, RORA, ZNF235, H3-3A, ZNF28, TAF10, ZNF490, EIF3D, TBP, PSMD8, ZNF17, HARS1, SNRPB2, SMAD4, ZNF606, ZFP90,
CNOT6, NFIB, SF3A3, UBC, RPS4X, ZFP1, SARS1, H2BC9, SF3B1, MED16, RPS12, ZKSCAN8, POLR2I, SF3B5, ZNF20, NR1D2, TNPO1, ZNF180, JUNB, TCEA1, PSMD12, SSRP1, ZNF419, QARS, SNRPD2,
NOTCH1, YWHAB, NR5A2, TNRC6C, SF3B3, GEMIN2, PCBP2, SUPT4H1, CCNH, NR2F1, ZNF112, MEN1, ESRRG, GTF3C3, ZNF560, NFX1, RPL36A, HNRNPA1, RPL41, RPL11, ERCC6, DICER1, PSMB6, CCAR1, KARS1,
CNOT11, CARS1, POLR1A, SNRPF, RPL6, LSM5, RPS6, SRP54, RPS14, MAPKAPK2, ZNF586, MAML1, RPS5, METTL3, TBL1X, RPL4, TAF12, RPL10

Gene set: Gene expression
